Organism: Homo sapiens
Source: DisGeNET, all sources
Class: Finding

Score 0.1 to 0.3 (6):
MSH6, MLH1, MSH2, NF1, PMS2, SPRED1

Disease: Axillary freckling
UMLS: C1860335
